protein geranylgeranylation
Homo sapiens, Gene Ontology annotations

The covalent attachment of a geranylgeranyl group to a protein.

Identifier: GO:0018344
Synonyms: protein amino acid geranylgeranylation
Parent terms: is a protein prenylation
Aspect: biological process
Evidence codes: IDA direct assay; IMP mutant phenotype; ISS sequence or structural similarity; TAS traceable author statement

Genes annotated directly (6):
- CHM (CHM Rab escort protein): involved in, IDA PMID:7957092; TAS PMID:8380507
- CHML (CHM like Rab escort protein): involved in, IMP PMID:12356470; IDA PMID:15186776
- FNTA (farnesyltransferase, CAAX box, subunit alpha): involved in, IDA PMID:16893176; TAS PMID:8106351
- PGGT1B (protein geranylgeranyltransferase type I subunit beta): involved in, IDA PMID:16893176; TAS PMID:8106351
- RABGGTA (Rab geranylgeranyltransferase subunit alpha): involved in, ISS
- RABGGTB (Rab geranylgeranyltransferase subunit beta): involved in, ISS
